# short-chain fatty acid catabolic process

Organism: Homo sapiens
Source: Harmonizome dataset GO Biological Process Annotations 2015
Set type: biological process

The chemical reactions and pathways resulting in the breakdown of fatty acids with a chain length of less than C6. (Gene Ontology, GO_0019626)

Genes (7):
- MMUT (methylmalonyl-CoA mutase)
- ACADS (acyl-CoA dehydrogenase short chain)
- PCCB (propionyl-CoA carboxylase subunit beta)
- ACOD1 (aconitate decarboxylase 1)
- MCEE (methylmalonyl-CoA epimerase)
- MMAA (metabolism of cobalamin associated A)
- PCCA (propionyl-CoA carboxylase subunit alpha)

Link: http://amigo.geneontology.org/amigo/term/GO:0019626
